Organism: Homo sapiens
Source: Harmonizome dataset DisGeNET Gene-Disease Associations
Set type: disease
Association: gene-disease associations curated from genetic association studies
Measurement: genetic association by data aggregation from genome-wide association and other genetic association studies

Genes (8):
CEACAM3, CEACAM5, CEACAM7, MRC1, NRAS, PREP, PSG2, RRM2

Set: Pancreatic Adenocarcinoma Resectable
Link: https://www.disgenet.org/browser/0/1/0/C0861748
